Compound: PD230131
Species: Homo sapiens
Database: Probes & Drugs

Targets (5):
- IMPA1 (inositol monophosphatase 1): biochemical pActivity 7.7
- MAPT (microtubule associated protein tau): biochemical pActivity 5.2
- FTL (ferritin light chain): biochemical pActivity 4.65
- LMNA (lamin A/C): biochemical pActivity 4.95
- ALDH1A1 (aldehyde dehydrogenase 1 family member A1): biochemical pActivity 4.4
